GO term: positive regulation of macrophage antigen processing and presentation
Species: Rattus norvegicus
Database: Gene Ontology annotations
Description: Any process that activates or increases the frequency, rate, or extent of macrophage antigen processing and presentation.
Identifier: GO:0002618
Synonyms: up regulation of macrophage antigen processing and presentation; up-regulation of macrophage antigen processing and presentation; upregulation of macrophage antigen processing and presentation
Parent terms: is a positive regulation of antigen processing and presentation; is a regulation of macrophage antigen processing and presentation
Regulates: positively regulates macrophage antigen processing and presentation
Aspect: biological process
Evidence codes: ISO sequence orthology

Genes annotated directly (1):
- Fam3d (FAM3 metabolism regulating signaling molecule D): acts upstream of or within, ISO
